Dolichyl pyrophosphate glucosyltransferases (PPDGLCT)
Drosophila melanogaster, FlyBase gene groups

Identifier: FBgg0001324
Parent terms: subgroup of Glucosyltransferases (GLCT)

Members (3):
- Alg10 (ALG10 alpha-1,2-glucosyltransferase)
- xit (xiantuan)
- gny (garnysstan)
